# increased brain copper level

Organism: Mus musculus
Source: Mouse Genome Informatics, Mammalian Phenotype annotations of single-gene genotypes

a greater accumulation of copper in the brain tissue compared to controls

Genes whose perturbation gives this phenotype (3):
- Atp7a (ATPase, copper transporting, alpha polypeptide): Atp7a<tm1.2Mlke>/Y PMID:27293072
- Slc31a2 (solute carrier family 31, member 2): Slc31a2<tm1.1Djt>/Slc31a2<tm1.1Djt> PMID:24167251
- Atp7b (ATPase, copper transporting, beta polypeptide): Atp7b<tx-J>/Atp7b<tx-J> PMID:14617772; Atp7b<tx>/Atp7b<tx> PMID:8040371

Identifier: MP:0011214
Parent terms: is a abnormal brain copper level; is a increased copper level
